Organism: Aspergillus nidulans FGSC A4
Source: Gene Ontology annotations
Aspect: molecular function
Evidence codes: IBA biological aspect of ancestor; IC inferred by curator; IEA electronic annotation; ISA sequence alignment

Genes annotated directly (10):
- ANIA_01038 (transport protein particle complex II subunit TRS130): contributes to, IC PMID:25831508; IBA
- ANIA_11500 (TRAPP subunit TRS20): contributes to, IC PMID:25831508
- ANIA_01344 (translation initiation factor eIF2B subunit beta): contributes to, IBA | enables, IEA
- ANIA_01661 (protein ricA): enables, IBA; ISA PMID:23002107
- ANIA_06864 (translation initiation factor eIF2B subunit delta): contributes to, IEA | enables, IEA
- ANIA_09086 (TRAPP complex core subunit BET3): contributes to, IC PMID:25831508; IBA
- ANIA_06533 (protein hypA): contributes to, IC PMID:25831508; IBA
- ANIA_10826 (trafficking protein particle complex subunit): contributes to, IC PMID:25831508
- ANIA_00167 (translation initiation factor eIF2B subunit alpha): contributes to, IBA; IEA | enables, IEA
- ANIA_08828 (TRAPP subunit BET5): contributes to, IC PMID:25831508; IBA

Genes annotated directly: enables, IBA (10):
ANIA_00417 ANIA_00575 ANIA_00978 ANIA_01162 ANIA_01280 ANIA_02874 ANIA_03643 ANIA_03726 ANIA_04349 ANIA_06978

Genes annotated directly: enables, IBA; IEA (20):
ANIA_03159, ANIA_02130, ANIA_00113, ANIA_07783, ANIA_04369, ANIA_03092, ANIA_00112, ANIA_07352, ANIA_10459, ANIA_00449, ANIA_06120, ANIA_04759, ANIA_03438, rom2, ANIA_05481, ANIA_05920, ANIA_10442, ANIA_00463, ANIA_03678, ANIA_06709

Genes annotated directly: enables, IEA (8):
ANIA_00906, ANIA_04795, ANIA_05443, ANIA_05592, ANIA_10882, ANIA_11127, get3, pfy1

Genes annotated directly: contributes to, IBA (6):
- ANIA_05739 (uncharacterized protein)
- ANIA_01248 (TRAPP trafficking subunit Trs65 domain-containing protein)
- ANIA_01762 (LAMTOR1/MEH1 family protein)
- ANIA_06289 (putative intracellular protein transport protein (Sat1))
- ANIA_01283 (RIC1 family protein)
- mon1

GO term: guanyl-nucleotide exchange factor activity
Stimulates the exchange of GDP to GTP on a signaling GTPase, changing its conformation to its active form. Guanine nucleotide exchange factors (GEFs) act by stimulating the release of guanosine diphosphate (GDP) to allow binding of guanosine triphosphate (GTP), which is more abundant in the cell under normal cellular physiological conditions.
Identifier: GO:0005085
Synonyms: GDP-dissociation stimulator activity; GDS; GEF; guanyl-nucleotide release factor activity; guanyl-nucleotide releasing factor; Rho guanine nucleotide exchange factor
Parent terms: is a GTPase regulator activity
